Organism: Mus musculus
Source: SMPDB, Enrichment Map gene sets
Note: members projected from human orthologs

Genes (40):
- Abcc8 (ATP-binding cassette, sub-family C member 8)
- Abcc9 (ATP-binding cassette, sub-family C member 9)
- Adrb1 (adrenergic receptor, beta 1)
- Atp1a1 (ATPase, Na+/K+ transporting, alpha 1 polypeptide)
- Atp1a2 (ATPase, Na+/K+ transporting, alpha 2 polypeptide)
- Atp1a3 (ATPase, Na+/K+ transporting, alpha 3 polypeptide)
- Atp1b1 (ATPase, Na+/K+ transporting, beta 1 polypeptide)
- Atp1b2 (ATPase, Na+/K+ transporting, beta 2 polypeptide)
- Atp1b3 (ATPase, Na+/K+ transporting, beta 3 polypeptide)
- Atp2a2 (ATPase, Ca++ transporting, cardiac muscle, slow twitch 2)
- Cacna1c (calcium channel, voltage-dependent, L type, alpha 1C subunit)
- Cacna1g (calcium channel, voltage-dependent, T type, alpha 1G subunit)
- Cacna1h (calcium channel, voltage-dependent, T type, alpha 1H subunit)
- Cacna2d2 (calcium channel, voltage-dependent, alpha 2/delta subunit 2)
- Cacnb1 (calcium channel, voltage-dependent, beta 1 subunit)
- Chrm2 (cholinergic receptor, muscarinic 2, cardiac)
- Dlg1 (discs large MAGUK scaffold protein 1)
- Hcn4 (hyperpolarization-activated, cyclic nucleotide-gated K+ 4)
- Kcna5 (potassium voltage-gated channel, shaker-related subfamily, member 5)
- Kcnd3 (potassium voltage-gated channel, Shal-related family, member 3)
- Kcne1 (potassium voltage-gated channel, Isk-related subfamily, member 1)
- Kcne2 (potassium voltage-gated channel, Isk-related subfamily, gene 2)
- Kcnh2 (potassium voltage-gated channel, subfamily H (eag-related), member 2)
- Kcnj11 (potassium inwardly rectifying channel, subfamily J, member 11)
- Kcnj2 (potassium inwardly-rectifying channel, subfamily J, member 2)
- Kcnj3 (potassium inwardly-rectifying channel, subfamily J, member 3)
- Kcnj4 (potassium inwardly-rectifying channel, subfamily J, member 4)
- Kcnj5 (potassium inwardly-rectifying channel, subfamily J, member 5)
- Kcnj8 (potassium inwardly-rectifying channel, subfamily J, member 8)
- Kcnk1 (potassium channel, subfamily K, member 1)
- Kcnq1 (potassium voltage-gated channel, subfamily Q, member 1)
- Prkaca (protein kinase, cAMP dependent, catalytic, alpha)
- Prkar1a (protein kinase, cAMP dependent regulatory, type I, alpha)
- Ryr2 (ryanodine receptor 2, cardiac)
- Scn5a (sodium channel, voltage-gated, type V, alpha)
- Slc8a1 (solute carrier family 8 (sodium/calcium exchanger), member 1)
- Snta1 (syntrophin, acidic 1)
- Sntb1 (syntrophin, basic 1)
- Sntb2 (syntrophin, basic 2)
- Tpm2 (tropomyosin 2, beta)

Pathway: Tocainide Action Pathway
Identifier: SMP0000330
